protein tyrosine kinase binding
Sus scrofa, Gene Ontology annotations

Binding to protein tyrosine kinase.

Identifier: GO:1990782
Synonyms: tyrosine kinase binding
Parent terms: is a protein kinase binding
Child terms with annotated genes: receptor tyrosine kinase binding (54)
Aspect: molecular function
Evidence codes: IBA biological aspect of ancestor; IEA electronic annotation

Genes annotated directly: enables, IEA (19):
- BLNK (B cell linker)
- CD247 (CD247 molecule)
- CD4 (CD4 molecule)
- CRK (CRK proto-oncogene, adaptor protein)
- DSCAM (DS cell adhesion molecule)
- DUSP22 (dual specificity phosphatase 22)
- DUSP3 (dual specificity phosphatase 3)
- EPHA4 (EPH receptor A4)
- GJA1 (gap junction protein alpha 1)
- GPRC5B (G protein-coupled receptor class C group 5 member B)
- ITGB1 (integrin subunit beta 1)
- NOX4 (NADPH oxidase 4)
- PHYHIP (phytanoyl-CoA 2-hydroxylase interacting protein)
- PLCG2 (phospholipase C gamma 2)
- PRR7 (proline rich 7, synaptic)
- PTPN11 (protein tyrosine phosphatase non-receptor type 11)
- SH2B3 (SH2B adaptor protein 3)
- TREM2 (triggering receptor expressed on myeloid cells 2)
- TRIM6 (tripartite motif containing 6)

Genes annotated directly: enables, IBA (4):
- A0A287BEC3
- CEACAM20 (CEA cell adhesion molecule 20)
- I3LI30
- LOC100512285 (CEA cell adhesion molecule 1)

Further genes annotated to more specific terms (50):
ACP4, ALKAL1, ALKAL2, ANGPT1, ANGPT2, ANGPT4, ARHGEF16, ARTN, CBL, CBLC, CPNE3, CRKL, DGKQ, DOK2, ELMO2, ERBB2, FIZ1, FLT3LG, FNTA, FRS3, GAB2, GAS6, GDNF, GRB14, HYAL2,
IRS1, IRS2, IRS3, IRS4, LOC100620540, LRP4, MST1, NCK1, NRTN, PIK3R2, PITPNM1, PITPNM2, PSPN, PTPN1, PTPN14, RACK1, RNF41, SH2B2, SHC1, SHC2, SHC3, SHC4, STAP1, TRADD, ZPR1
